Phenotype: Heart murmur
Species: Homo sapiens
Database: Human Phenotype Ontology gene annotations
Description: An extra or unusual sound heard during a heartbeat caused vibrations resulting from the flow of blood through the heart.
Identifier: HP:0030148
Synonyms: Cardiac murmur; Cardiac murmurs; Heart murmurs
Parent terms: is a Abnormal heart sound
Child terms with annotated genes: Systolic heart murmur (17)

Genes with this phenotype in their diseases (32):
- ABCG5 (ATP binding cassette subfamily G member 5): Homozygous familial hypercholesterolemia (ORPHA:391665, frequent)
- ABCG8 (ATP binding cassette subfamily G member 8): Homozygous familial hypercholesterolemia (ORPHA:391665, frequent)
- ADAMTS19 (ADAM metallopeptidase with thrombospondin type 1 motif 19): cardiac valvular dysplasia 2 (OMIM:620067, 1/4)
- ADNP (activity dependent neuroprotector homeobox): ADNP-related multiple congenital anomalies - intellectual disability - autism spectrum disorder (OMIM:615873, 1/10)
- APOB (apolipoprotein B): Homozygous familial hypercholesterolemia (ORPHA:391665, frequent)
- BICRA (BRD4 interacting chromatin remodeling complex associated protein): Coffin-Siris syndrome 12 (OMIM:619325, 2/12)
- CIC (capicua transcriptional repressor): intellectual developmental disorder, autosomal dominant 45 (OMIM:617600, 1/5)
- CWC27 (CWC27 spliceosome associated cyclophilin): Brachydactyly-short stature-retinitis pigmentosa syndrome (ORPHA:166035, occasional)
- DDX6 (DEAD-box helicase 6): intellectual developmental disorder with impaired language and dysmorphic facies (OMIM:618653, 1/4)
- FBN1 (fibrillin 1): Neonatal Marfan syndrome (ORPHA:284979, very frequent)
- FIG4 (FIG4 phosphoinositide 5-phosphatase): Yunis-Varon syndrome (OMIM:216340, 1/2)
- GAA (alpha glucosidase): Glycogen storage disease due to acid maltase deficiency, infantile onset (ORPHA:308552, frequent)
- GATA5 (GATA binding protein 5): Familial bicuspid aortic valve (ORPHA:402075, very frequent)
- GNPTAB (N-acetylglucosamine-1-phosphate transferase subunits alpha and beta): mucolipidosis type II (OMIM:252500)
- LDLR (low density lipoprotein receptor): Homozygous familial hypercholesterolemia (ORPHA:391665, frequent)
- LDLRAP1 (low density lipoprotein receptor adaptor protein 1): Homozygous familial hypercholesterolemia (ORPHA:391665, frequent)
- LRRC7 (leucine rich repeat containing 7): autosomal dominant intellectual developmental disorder 77 (OMIM:621415, 2/19)
- NIPBL (NIPBL cohesin loading factor): Cornelia de Lange syndrome 1 (OMIM:122470, 5/11)
- NKX2-5 (NK2 homeobox 5): Familial bicuspid aortic valve (ORPHA:402075, very frequent)
- NOTCH1 (notch receptor 1): Familial bicuspid aortic valve (ORPHA:402075, very frequent)
- PCSK9 (proprotein convertase subtilisin/kexin type 9): Homozygous familial hypercholesterolemia (ORPHA:391665, frequent)
- PEX2 (peroxisomal biogenesis factor 2): peroxisome biogenesis disorder 5A (Zellweger) (OMIM:614866, 1/4)
- PRKAR1A (protein kinase cAMP-dependent type I regulatory subunit alpha): Familial atrial myxoma (ORPHA:615, very frequent)
- PSMD12 (proteasome 26S subunit, non-ATPase 12): Stankiewicz-Isidor syndrome (OMIM:617516, 1/6)
- RBBP8 (RB binding protein 8, endonuclease): Seckel syndrome 2 (OMIM:606744)
- RNU6ATAC (RNA, U6atac small nuclear): Mendez-Johnson immunoneurologic syndrome (OMIM:621585, 1/1)
- ROBO4 (roundabout guidance receptor 4): Familial bicuspid aortic valve (ORPHA:402075, very frequent)
- SCO2 (synthesis of cytochrome C oxidase 2): cardioencephalomyopathy, fatal infantile, due to cytochrome c oxidase deficiency 1 (OMIM:604377, 1/1)
- SDHD (succinate dehydrogenase complex subunit D): Carcinoid syndrome (ORPHA:100093, occasional)
- SLC25A4 (solute carrier family 25 member 4): mitochondrial DNA depletion syndrome 12B (cardiomyopathic type), autosomal recessive (OMIM:615418, 1/1)
- SMAD6 (SMAD family member 6): Familial bicuspid aortic valve (ORPHA:402075, very frequent)
- SPTBN1 (spectrin beta, non-erythrocytic 1): developmental delay, impaired speech, and behavioral abnormalities (OMIM:619475, 1/29)

Further genes annotated to more specific terms (15):
- DHRS3 (dehydrogenase/reductase 3)
- ELN (elastin)
- TMEM260 (transmembrane protein 260)
- TLL1 (tolloid like 1)
- GATA4 (GATA binding protein 4)
- NSD1 (nuclear receptor binding SET domain protein 1)
- CITED2 (Cbp/p300 interacting transactivator with ED-rich tail 2)
- ACTC1 (actin alpha cardiac muscle 1)
- TWIST1 (twist family bHLH transcription factor 1)
- MYH6 (myosin heavy chain 6)
- NRAP (nebulin related anchoring protein)
- GATA6 (GATA binding protein 6)
- TBX20 (T-box transcription factor 20)
- MYH7 (myosin heavy chain 7)
- FOCAD (focadhesin)
